# 11678601-Table2

Organism: Homo sapiens
Source: Harmonizome dataset GeneSigDB Published Gene Signatures
Set type: PubMedID
Association: gene-PubMedID associations by PubMedID of publication reporting gene signature
Measurement: association by data aggregation

Genes (7):
ATP2A2, CALD1, PCP4, PPIA, PPP3CB, PPP3R1, SRI

Study: PMID:11678601
Link: http://genesigdb.org/genesigdb/signaturedetail.jsp?signatureId=11678601-Table2
